Organism: Homo sapiens
Source: GeneSigDB
Tissue: Viral
Study organism: Human
Platform: multiple platforms
Source paper: PMID 17404395, TableS1c1

Genes (40):
- ZNF8 (zinc finger protein 8)
- TOB2 (transducer of ERBB2, 2)
- HIVEP2 (HIVEP zinc finger 2)
- LMCD1 (LIM and cysteine rich domains 1)
- PNPT1 (polyribonucleotide nucleotidyltransferase 1)
- NFIL3 (nuclear factor, interleukin 3 regulated)
- HSPA1A (heat shock protein family A (Hsp70) member 1A)
- TRIM22 (tripartite motif containing 22)
- DDX3X (DEAD-box helicase 3 X-linked)
- PSME1 (proteasome activator subunit 1)
- ENC1 (ectodermal-neural cortex 1)
- PLK2 (polo like kinase 2)
- CD59 (CD59 molecule (CD59 blood group))
- ITGB1 (integrin subunit beta 1)
- CD1C (CD1c molecule)
- SLC29A1 (solute carrier family 29 member 1 (Augustine blood group))
- ZFP36L1 (ZFP36 like 1 zinc finger CCCH-type)
- SLC34A1 (solute carrier family 34 member 1)
- TAF4 (TATA-box binding protein associated factor 4)
- KLF6 (KLF transcription factor 6)
- DNAJA1 (DnaJ heat shock protein family (Hsp40) member A1)
- CDK2AP1 (cyclin dependent kinase 2 associated protein 1)
- B3GNT5 (UDP-GlcNAc:betaGal beta-1,3-N-acetylglucosaminyltransferase 5)
- WEE1 (WEE1 G2 checkpoint kinase)
- MYC (MYC proto-oncogene, bHLH transcription factor)
- GADD45A (growth arrest and DNA damage inducible alpha)
- AHR (aryl hydrocarbon receptor)
- EIF5 (eukaryotic translation initiation factor 5)
- TRAFD1 (TRAF-type zinc finger domain containing 1)
- ANGPTL4 (angiopoietin like 4)
- PSMA6 (proteasome 20S subunit alpha 6)
- ETS1 (ETS proto-oncogene 1, transcription factor)
- IFI27 (interferon alpha inducible protein 27)
- ATF4 (activating transcription factor 4)
- ARHGEF11 (Rho guanine nucleotide exchange factor 11)
- AP2S1 (adaptor related protein complex 2 subunit sigma 1)
- EIF4A2 (eukaryotic translation initiation factor 4A2)
- IRF1 (interferon regulatory factor 1)
- GADD45B (growth arrest and DNA damage inducible beta)
- ARSJ (arylsulfatase family member J)

Signature: Viral_Chen07_60genes
Supplemental Table 1: HCV Unique Genes  categorized according to function  revealed that HCV structural or NS proteins affected cell regulation  which includes processes such as proliferation and apoptosis  and also immune response and host defense genes 
